Gene list: cyclic nucleotide transport
Species: Homo sapiens
Database: Harmonizome dataset GO Biological Process Annotations 2025
Link: http://amigo.geneontology.org/amigo/term/GO:0070729
Set type: biological process
Association: gene-biological process associations from curated gene annotations
Measurement: association by literature curation

Genes (11):
ABCC1, ABCC4, ABCC5, LRRC8A, LRRC8B, LRRC8C, LRRC8D, LRRC8E, SHOC2, SLC19A1, SLC46A2
